GO term: mitochondrial tRNA processing
Species: Macaca mulatta
Database: Gene Ontology annotations
Description: The process in which a pre-tRNA molecule is converted to a mature tRNA, ready for addition of an aminoacyl group, in the mitochondrion.
Identifier: GO:0090646
Parent terms: is a mitochondrial RNA metabolic process; is a mitochondrial RNA processing; is a tRNA processing
Child terms with annotated genes: mitochondrial tRNA modification (10); mitochondrial tRNA 5'-end processing (3); mitochondrial tRNA 3'-end processing (4)
Aspect: biological process
Evidence codes: IEA electronic annotation

Genes annotated directly (2):
- TRMT61B (tRNA methyltransferase 61B): involved in, IEA
- TRMT10C (tRNA methyltransferase 10C, mitochondrial RNase P subunit): involved in, IEA

Further genes annotated to more specific terms (12):
CDK5RAP1, ELAC2, GTPBP3, HSD17B10, MTO1, PRORP, RPUSD4, TRIT1, TRMT5, TRMU, TRNT1, TRUB2
